Organism: Homo sapiens
Source: DisGeNET, all sources
Class: Neoplastic Process

Score below 0.1, mostly text-mined (16):
- MS4A1 (membrane spanning 4-domains A1)
- KRT20 (keratin 20)
- ARR3 (arrestin 3)
- CASR (calcium sensing receptor)
- CXADR (CXADR cell adhesion molecule)
- EZH2 (enhancer of zeste 2 polycomb repressive complex 2 subunit)
- FOXO1 (forkhead box O1)
- NOS1 (nitric oxide synthase 1)
- NOS2 (nitric oxide synthase 2)
- PRKAR1A (protein kinase cAMP-dependent type I regulatory subunit alpha)
- SPG7 (SPG7 matrix AAA peptidase subunit, paraplegin)
- NR1I3 (nuclear receptor subfamily 1 group I member 3)
- TRIM13 (tripartite motif containing 13)
- TLR9 (toll like receptor 9)
- LRRK2 (leucine rich repeat kinase 2)
- CXADRP1 (CXADR pseudogene 1)

Disease: Refractory Follicular Lymphoma
UMLS: C1335723
